Pathway: Sphingosine 1-phosphate (S1P) pathway
Species: Rattus norvegicus
Database: NCI-Nature Pathway Interaction Database, Enrichment Map gene sets
Note: members projected from human orthologs

Genes (21):
- Gnai3 (G protein subunit alpha i3)
- Gnaq (G protein subunit alpha q)
- Sphk2 (sphingosine kinase 2)
- Gnai1 (G protein subunit alpha i1)
- S1pr3 (sphingosine-1-phosphate receptor 3)
- Gnai2 (G protein subunit alpha i2)
- Gna12 (G protein subunit alpha 12)
- S1pr4 (sphingosine-1-phosphate receptor 4)
- Abcc1 (ATP binding cassette subfamily C member 1)
- S1pr5 (sphingosine-1-phosphate receptor 5)
- Sphk1 (sphingosine kinase 1)
- S1pr2 (sphingosine-1-phosphate receptor 2)
- Sgpp1 (sphingosine-1-phosphate phosphatase 1)
- Gnaz (G protein subunit alpha z)
- Gna13 (G protein subunit alpha 13)
- Sgpl1 (sphingosine-1-phosphate lyase 1)
- Gna15 (G protein subunit alpha 15)
- Gna11 (G protein subunit alpha 11)
- S1pr1 (sphingosine-1-phosphate receptor 1)
- Gna14 (G protein subunit alpha 14)
- Gnao1 (G protein subunit alpha o1)
